Organism: Homo sapiens
Source: Enrichr library DisGeNET
Set type: genes associated with a disease
Resource: https://www.disgenet.org

Genes (669):
PLA2G4A, SHANK2, DAPK2, IFNB1, PDGFB, XRCC4, MT-TH, FGD1, CAPN3, PEX16, PEX5, PRKDC, CLN3, REN, AIFM1, LCN2, ACAT1, IDE, IL1B, ROBO3, DAOA, CRLF1, HMOX1, STH, PIK3CG,
PICALM, LRP1, COL4A5, GDF15, CHRFAM7A, TGFB1, RBM45, TLR2, VPS13C, NTS, GRIA2, SDHAF1, KCNS3, MT-TS1, CLMP, MIR132, SUCLA2, STAT3, RIN2, DLG4, SLC19A1, WIF1, IFNG, KCNT1, ESR2,
SLC6A4, POLG, ABCB1, BACE2, PEX13, IGF1, CPLX2, CHMP2B, PDE4A, CHN1, SLC2A10, MIR572, FKTN, MT-TP, ID2, HTR1A, NOG, RNF216, MTOR, SMC3, POMC, BBS12, AGPS, MTO1, ACE,
ZNF224, SRRM2, THOC2, GAD1, PEX10, NAIP, LEP, HOMER2, NUP107, TLR4, MIR146A, NFIC, IRS1, DRD3, ALB, DISC1, NUFIP2, NFIA, CDR1, MAG, SDHA, RMDN3, LRRK2, PEX11B, SNCA,
DGUOK, FGF14, MME, PEX14, ABCC8, HHAT, ITM2B, MAPK1, AHI1, IGFALS, COASY, CASP3, REST, AGTR1, VPS37A, PARK7, STUB1, ARHGEF15, KCNQ2, OGA, NF1, PLB1, GBA1, AVPR1A, ABCB6,
MVP, RMDN1, VCP, PLA2G1B, NFKB1, CLOCK, NT5C1A, SESN2, PEX12, ABO, NAGS, GRM3, ITPR1, EPO, HDGFL3, KIF1A, SLC2A1, GRM1, OPA3, CHRNA4, RUNX1T1, HRAS, TP53RK, HSD17B6, GRM5,
CENPE, TSC1, BRAF, TAT, DYRK1A, DAB1, NOS3, RFC1, MPZL2, MEF2A, LMNA, KCNA3, SNAP25, ITGA7, MPO, PEX26, AASS, DSTYK, FGFR3, BBS1, BBIP1, IGF2, NR3C1, GFAP, EP300,
HDAC3, ESCO1, ARTN, WAS, OXTR, LOC107984055, SLURP1, VEGFA, ACHE, SIRT1, HOXA1, PLA2G6, SEC23B, GRHL3, RYR2, GCG, SDHD, HGF, CTDP1, MCIDAS, DCLK1, NTF3, AKR1C4, TRPM4, IL1RAPL1,
TTI2, C19orf12, HTR5A, LRMDA, OSGEP, ENO2, TTR, DNAAF3, JARID2, TPRKB, TREM1, SREBF1, SIT1, ITGB3, NIPA1, LARGE1, MPDU1, PSEN2, SMS, CLCF1, CC2D1A, PIK3CA, AGFG1, IGFBP1, CNTN2,
ADD3, FOXG1, IL4, DDB2, ARL6, GJB6, SYNJ1, SELP, ALG9, NFIX, BDNF, EPHA1, TREM2, FYN, INSR, PMP22, ALG2, APOE, APOA1, NOS1, NR4A2, IL13, APP, CYP19A1, SPTBN1,
CAT, MX1, HFE, CDKL5, MYD88, FMR1, TCF4, CYC1, AMPH, DECR1, ERBB4, RPS6KB1, NOS2, GLB1, CRMP1, TPH2, ADAM10, CAMK2A, CRP, PPIF, DTNBP1, SPG11, PEX1, CACNA1G, HTR3E,
CYP46A1, AP3B2, DMD, CHL1, SLC6A9, VSNL1, IKBKB, LAMA2, NOX4, PEX19, AQP4, NMNAT2, LTBP4, DBH, FKRP, AARS2, NLRP3, BBS5, SIGMAR1, SLC1A2, NPHP1, EPHB2, FAM3B, TRAIP, CHRNA7,
GRP, RBMS3, NFE2L2, TMEM106B, PTPRA, CASP1, ERCC3, DGCR8, APOC1, GJB1, MIR206, SPON1, TOP3B, UBQLN2, MIR574, CSF1R, HRH3, YWHAZ, SMC1A, HIF1A, EEF1A2, PEX3, NRN1, SBDS, YWHAE,
HP, ITIH4, BRCA1, ATRIP, PER3, TBL1XR1, PTPN22, DAG1, FTSJ1, IL33, NUBP1, SDCCAG8, SLC6A15, SCN8A, APBB2, BIN1, GSTT1, IFNA1, GJA1, PEX6, GLUL, EBPL, SST, CD33, ATP13A2,
CCL2, PGM3, GNAS, CLN6, ATR, PRKAR1A, ELK3, WWC1, ANP32A, SPAST, TOMM40, PDE5A, BAIAP2, HTR2C, RNU1-1, NME8, SLC18A2, LRP2, XPA, TNF, PAK3, FLNA, PRKCA, FBN1, SCN1A,
SLC1A3, DOLK, ROS1, MAP2, HDAC6, SMCHD1, TP63, EGR1, APOC3, RTN3, ATXN1, PTBP1, GJB2, PSEN1, IL10, IFNA13, CBS, PNO1, NFIB, MTHFR, BMP2, COMT, CD14, GMPPB, PPARG,
CAMP, IGFBP3, STOML3, IL6R, UBA1, SETD4, PINK1, MEF2C, GRN, NOVA2, PTEN, LPL, MTFMT, ARHGAP22, RBFOX3, SLC18A3, PCDH19, BBS10, TTC19, CRH, EGF, MIR106A, PDE4D, FABP5, SMUG1,
FOXP2, GBE1, LAMC2, SDHB, ADAMTSL4, CETP, SPR, FBXW8, ABCA1, SYP, CREB1, RAB39B, OPRM1, DNMT3A, PIK3CB, OMA1, PEPD, SYNM, NQO2, KL, SOAT1, ALOX15, HDAC9, MT-ND5, RAB40C,
MT-TF, POMGNT1, ANKRD11, IL1A, ALG12, ASTN2, HTRA1, DNAJC6, GRIN2B, PAX5, CTNND2, RPSA, ESR1, ADA, DRD2, LXN, FTO, CACNA1A, POMT1, NFATC2, ALOX5, CTNS, LAMP2, ZNF778, DEGS2,
MT-TQ, BCL2, KDR, PRMT2, AP5Z1, CEP152, TRIM32, SEC61A1, HSD11B1, QPCT, NRG3, PVALB, ERF, TOR1A, SPTBN2, CBR1, SPART, PTGS2, GTF2I, ERCC4, BMP4, AKT1, PCNT, SLC20A2, ADRA2A,
CELF1, SYBU, PORCN, SKIC3, NOTCH3, MAPT, SLC6A8, ERCC2, MT-TL1, MAOA, BACE1, SORL1, TAAR1, GTF2IRD1, NPC2, LAGE3, DENR, C9orf72, LZTFL1, S1PR1, KLLN, PLD2, COL5A1, OCRL, NEIL2,
PGRMC1, DPP4, COPZ1, CPAP, CFH, SLC6A3, FAS, ANK3, OPN1MW, DRD1, XPC, DNM1L, TYMP, MMP24, RMC1, SUCLG2, ASS1P1, MAPK8, MARS2, EFTUD2, S100B, LMNB1, ZNF41, POMT2, MARK2,
CHAT, SCGB1D4, TTC8, B3GALNT2, TMEM240, DKK1, ALDH2, CNR1, CNTNAP2, PPP1R9B, CX3CL1, C3, SULT4A1, NR2E1, POMK, CTNNBL1, CX3CR1, COL3A1, PSCA, GM2A, IL6, RELN, CRTC1, SRPK2, MTR,
PPID, NAGA, FOXP1, AUH, AFF4, TSFM, SOD1, SCN2A, DARS2, PRNP, TXNRD1, ISYNA1, C3AR1, CNTF, PRKAG2, ZNF407, NEUROD2, CD36, VLDLR, SPP1, MUTYH, GRID2, CSF2, APTX, CYBB,
GDF5, MIR212, ADAMTS13, MBL2, PITX3, GS1-600G8.3, SDHC, EPM2A, RPS6KA3, MAPK8IP2, FBXO7, CACNA1C, METTL23, OPHN1, SET, MAGI2, CCDC78, SLC16A2, HTT, PLK4, OPN1MW2, PRODH, GDI1, ERCC5, SOSTDC1,
TARDBP, PEX2, DBN1, LIMK1, SLC26A4, TWNK, TSC2, GLA, GJC2, PTPN11, BCHE, CLIP2, HLA-DRB1, MGAT1, CLSTN2, PDGFRB, RAC1, ABCA7, NRG1, MT-TS2, HSP90B2P, NUCLEOLIN, WDR73, RBBP8, CREBBP,
PIK3CD, GSK3B, MT-TK, KATNB1, GRM2, IL18, UTRN, NGF, SATB2, RMDN2, DCLRE1C, GABPA, MIR137, CLU, SERPINA3, SOST, S100A1, OPN1MW3, IGFBP2

Gene set: Impaired cognition
